Organism: Mus musculus
Source: Enrichr library MGI Mammalian Phenotype 2017
Set type: genes associated with a phenotype

Genes (255):
Abl1 Ackr3 Ada Adam17 Adam22 Adra2b Aff4 Alk Alx3 Alx4 Ank1 Ank2 Ano6 Arid5b Asxl1 Atf5 Atp2a2 Azin1 B3gnt5 B4galt1 Blmh Bmp7 Brca2 Cacna1a Cald1
Cbl Cc2d1a Cdkn1c Cdon Cebpa Cebpb Cebpg Celf4 Cited1 Clec1b Cnbp Cnga2 Col1a1 Col2a1 Col5a2 Cpeb4 Csad Ctnna2 Cux1 Cyp11a1 Cyp1a2 Daam1 Dact1 Dand5 Dbh
Deaf1 Dlk1 Dmrta2 Dnm2 Dnmt3b Dpp9 Dscam Eef2 Efnb1 Egr2 F10 F3 F5 F7 Fbxo11 Fbxw8 Fezf1 Fgf3 Flnb Fos Foxa2 Foxb1 Foxf1 Frem2 Fzd2
Gabrb3 Gata4 Gfra1 Gga1 Gga2 Gga3 Gigyf2 Gja5 Gnao1 Gnaq Gnas Gpr4 Gprc5b Grid2 Gsx1 Gtf2a1 Gucy1b1 Gusb Gys1 H3f3a Hapln1 Hba Hdac8 Hesx1 Hltf
Hmx1 Hopx Hoxa1 Hoxa5 Hoxb1 Hoxb2 Hoxb3 Hoxb4 Id2 Igf1 Igf2r Irf6 Jun Kcnq2 Kcnq3 Kdm5b Kif1a Kit Klf3 Kmt2e Krt1 Krt16 Lama4 Lamb3 Lats1
Ldb3 Lgi4 Lgr4 Lhx8 Lin28a Tbx1 Lmo4 Loxl3 Lpar1 Lrp6 Maf Map6 Mbtd1 Meg3 Mex3c Mir126a Mir127 Mllt3 Mmut Mn1 Mnt Psap Myh11 Ncoa6 Ndn
Nedd4l Neurog2 Nfe2 Nfib Myc Nos3 Notch2 Nphs1 Nr1d2 Nr2f1 Nr3c1 Nrk Nsd2 Ntf3 Ntrk2 Oca2 Otx2 Oxct1 Pax3 Pax6 Pdgfc Pdgfra Pdlim7 Pdpn Pex2
Pex7 Phf20 Pik3ca Pkhd1 Plagl1 Plxnb2 Polb Pou3f1 Ppp2r5c Prokr2 Prop1 Ptgs2 Ptprs Pts Raf1 Ranbp9 Rara Rb1 Recql4 Rhbdf1 RNR2 Robo1 Rtl1 Runx1t1 Runx3
Rybp Ryk Scarb1 Scd1 Sema3c Serpinc1 Sftpb Sgta Sh2b1 Sh3pxd2a Shh Sik3 Sirt1 Slc18a2 Slc52a3 Slc5a3 Slc5a7 Slc7a7 Smad2 Smarcad1 Smarcc2 Snai2 Snx5 Sostdc1 Sox10
Sox18 Sox6 Spta1 Sptb Srrm4 Star Stim1 Sumo1 Sv2a Syk Syne1 Synj1 T Tcf3 Tet2 Tfap2b Tmem67 Tshz1 Twsg1 Ubl4a Utf1 Vangl2 Vax1 Vegfa Wnt1
Wnt2 Zfp148 Zfp423 Zfx Zic1

Gene set: MP:0011088 neonatal lethality, incomplete penetrance
